TGFBETA UP EPITHELIAL SMALL
Homo sapiens, SignatureDB (Staudt laboratory)

Genes (13):
ANGPTL4, BHLHE40, CGB3, CCN2, DLX2, EPHB2, MN1, NEDD9, P2RY2, SERPINE1, SKIL, SMAD7, VEGFA
